Organism: Xenopus laevis
Source: Gene Ontology annotations
Aspect: biological process
Evidence codes: ISS sequence or structural similarity

Genes annotated directly (1):
- ildr1.L (immunoglobulin-like domain containing receptor 1 L homeolog): acts upstream of or within, ISS

Further genes annotated to more specific terms (1):
vsig1.L

GO term: epithelial structure maintenance
A tissue homeostatic process required for the maintenance of epithelial structure.
Identifier: GO:0010669
Parent terms: is a tissue homeostasis
Child terms with annotated genes: maintenance of gastrointestinal epithelium (1)
